Organism: Homo sapiens
Source: Harmonizome dataset HMDB Metabolites of Enzymes
Set type: metabolite
Association: protein-metabolite associations by manual literature curation
Measurement: association by literature curation

Genes (34):
- CD36 (CD36 molecule (CD36 blood group))
- APOB (apolipoprotein B)
- CPT1A (carnitine palmitoyltransferase 1A)
- PNLIPRP2 (pancreatic lipase related protein 2 (gene/pseudogene))
- P4HB (prolyl 4-hydroxylase subunit beta)
- CES1 (carboxylesterase 1)
- LIPG (lipase G, endothelial type)
- APOC3 (apolipoprotein C3)
- APOA1 (apolipoprotein A1)
- CPT1B (carnitine palmitoyltransferase 1B)
- PNLIPRP1 (pancreatic lipase related protein 1)
- CPT2 (carnitine palmitoyltransferase 2)
- PLB1 (phospholipase B1)
- MOGAT2 (monoacylglycerol O-acyltransferase 2)
- APOA4 (apolipoprotein A4)
- APOE (apolipoprotein E)
- DGAT2 (diacylglycerol O-acyltransferase 2)
- LIPC (lipase C, hepatic type)
- MOGAT1 (monoacylglycerol O-acyltransferase 1)
- SLC27A1 (solute carrier family 27 member 1)
- DGAT1 (diacylglycerol O-acyltransferase 1)
- PNPLA3 (patatin like domain 3, 1-acylglycerol-3-phosphate O-acyltransferase)
- LPL (lipoprotein lipase)
- MTTP (microsomal triglyceride transfer protein)
- PNPLA4 (patatin like domain 4, phospholipase and triacylglycerol lipase)
- APOA5 (apolipoprotein A5)
- PNLIP (pancreatic lipase)
- LIPF (lipase F, gastric type)
- LIPE (lipase E, hormone sensitive type)
- LIPA (lipase A, lysosomal acid type)
- MGLL (monoglyceride lipase)
- MOGAT3 (monoacylglycerol O-acyltransferase 3)
- CETP (cholesteryl ester transfer protein)
- CEL (carboxyl ester lipase)

Gene set: TG(14:0/20:4(8Z,11Z,14Z,17Z)/20:5(5Z,8Z,11Z,14Z,17Z))
Link: http://www.hmdb.ca/metabolites/HMDB42837
